Elevated brain lactate level by MRS
Homo sapiens, Human Phenotype Ontology gene annotations

An increase in the level of lactate in the brain identified by magnetic resonance spectroscopy (MRS).

Identifier: HP:0012707
Parent terms: is a Abnormal brain lactate level by MRS

Genes with this phenotype in their diseases (52):
- COQ4 (coenzyme Q4): neonatal encephalomyopathy-cardiomyopathy-respiratory distress syndrome (OMIM:616276, 3/4)
- COX11 (cytochrome c oxidase copper chaperone COX11): mitochondrial complex IV deficiency, nuclear type 23 (OMIM:620275, 1/2)
- COX16 (cytochrome c oxidase assembly factor COX16): mitochondrial complex IV deficiency, nuclear type 22 (OMIM:619355, 1/1)
- CYP27A1 (cytochrome P450 family 27 subfamily A member 1): Cerebrotendinous xanthomatosis (ORPHA:909, occasional)
- DNM1L (dynamin 1L): DNM1L-related encephalopathy due to mitochondrial and peroxisomal fission defect (ORPHA:330050, frequent)
- ECHS1 (enoyl-CoA hydratase, short chain 1): mitochondrial short-chain Enoyl-Coa hydratase 1 deficiency (OMIM:616277, 2/2)
- FARS2 (phenylalanyl-tRNA synthetase 2, mitochondrial): combined oxidative phosphorylation defect type 14 (OMIM:614946, 1/1)
- FASTKD5 (FASTK mitochondrial RNA regulator 5): (OMIM:621431, 1/1)
- FBXL4 (F-box and leucine rich repeat protein 4): mitochondrial DNA depletion syndrome 13 (OMIM:615471, 20/26)
- GCSH (glycine cleavage system protein H): multiple mitochondrial dysfunctions syndrome 7 (OMIM:620423, 2/2)
- GFM2 (GTP dependent ribosome recycling factor mitochondrial GFM2): combined oxidative phosphorylation deficiency 39 (OMIM:618397, 1/1)
- HPDL (4-hydroxyphenylpyruvate dioxygenase like): neurodevelopmental disorder with progressive spasticity and brain white matter abnormalities (OMIM:619026, 3/4)
- HSD17B10 (hydroxysteroid 17-beta dehydrogenase 10): HSD10 disease, infantile type (ORPHA:391428, occasional)
- HTRA2 (HtrA serine peptidase 2): 3-methylglutaconic aciduria type 8 (OMIM:617248, 1/1)
- IARS2 (isoleucyl-tRNA synthetase 2, mitochondrial): Leigh syndrome (ORPHA:506, frequent)
- IBA57 (iron-sulfur cluster assembly factor IBA57): Multiple mitochondrial dysfunctions syndrome type 3 (ORPHA:363424, occasional)
- ISCA1 (iron-sulfur cluster assembly 1): Multiple mitochondrial dysfunctions syndrome type 5 (ORPHA:569274, frequent)
- ISCA2 (iron-sulfur cluster assembly 2): Multiple mitochondrial dysfunctions syndrome type 4 (ORPHA:457406, occasional)
- KARS1 (lysyl-tRNA synthetase 1): DEAFNESS, CONGENITAL, AND ADULT-ONSET PROGRESSIVE LEUKOENCEPHALOPATHY (OMIM:619196, 1/1)
- LIPT2 (lipoyl(octanoyl) transferase 2): encephalopathy, neonatal severe, with lactic acidosis and brain abnormalities (OMIM:617668, 1/1)
- LYRM4 (LYR motif containing 4): combined oxidative phosphorylation deficiency 19 (OMIM:615595, 1/2)
- LYRM7 (LYR motif containing 7): mitochondrial complex III deficiency nuclear type 8 (OMIM:615838, 3/4)
- MECR (mitochondrial trans-2-enoyl-CoA reductase): MEPAN syndrome (ORPHA:508093, occasional)
- MPV17 (mitochondrial inner membrane protein MPV17): mitochondrial DNA depletion syndrome 6 (hepatocerebral type) (OMIM:256810, 1/1)
- MRPL39 (mitochondrial ribosomal protein L39): combined oxidative phosphorylation deficiency 59 (OMIM:620646, 2/2)
- MRPS34 (mitochondrial ribosomal protein S34): combined oxidative phosphorylation deficiency 32 (OMIM:617664, 1/4)
- MT-CO1 (mitochondrially encoded cytochrome c oxidase I): MELAS (ORPHA:550, occasional)
- MT-CO2 (mitochondrially encoded cytochrome c oxidase II): MELAS (ORPHA:550, occasional)
- MT-CO3 (mitochondrially encoded cytochrome c oxidase III): MELAS (ORPHA:550, occasional)
- MT-ND1 (mitochondrially encoded NADH dehydrogenase 1): MELAS (ORPHA:550, occasional)
- MT-ND4 (mitochondrially encoded NADH dehydrogenase 4): MELAS (ORPHA:550, occasional)
- MT-ND5 (mitochondrially encoded NADH dehydrogenase 5): MELAS (ORPHA:550, occasional)
- MT-ND6 (mitochondrially encoded NADH dehydrogenase 6): MELAS (ORPHA:550, occasional)
- MT-TF (mitochondrially encoded tRNA phenylalanine): MELAS (ORPHA:550, occasional)
- MT-TH (mitochondrially encoded tRNA histidine): MELAS (ORPHA:550, occasional)
- MT-TL1 (mitochondrially encoded tRNA leucine 1 (UUA/G)): MELAS (ORPHA:550, occasional)
- MT-TQ (mitochondrially encoded tRNA glutamine): MELAS (ORPHA:550, occasional)
- MT-TS1 (mitochondrially encoded tRNA serine 1 (UCN)): MELAS (ORPHA:550, occasional)
- MT-TS2 (mitochondrially encoded tRNA serine 2 (AGU/C)): MELAS (ORPHA:550, occasional)
- MT-TW (mitochondrially encoded tRNA tryptophan): MELAS (ORPHA:550, occasional)
- MTRFR (mitochondrial translation release factor in rescue): Combined oxidative phosphorylation defect type 7 (ORPHA:254930, occasional); combined oxidative phosphorylation defect type 7 (OMIM:613559, 1/3)
- NDUFAF6 (NADH:ubiquinone oxidoreductase complex assembly factor 6): mitochondrial complex I deficiency, nuclear type 17 (OMIM:618239, 1/1)
- NDUFB7 (NADH:ubiquinone oxidoreductase subunit B7): mitochondrial complex I deficiency, nuclear type 39 (OMIM:620135, 1/1)
- NFU1 (NFU1 iron-sulfur cluster scaffold): hereditary spastic paraplegia 93 (OMIM:620938, 1/1)
- POLRMT (RNA polymerase mitochondrial): combined oxidative phosphorylation deficiency 55 (OMIM:619743, 1/8)
- SDHB (succinate dehydrogenase complex iron sulfur subunit B): mitochondrial complex 2 deficiency, nuclear type 4 (OMIM:619224, 1/1)
- SLC39A8 (solute carrier family 39 member 8): SLC39A8-CDG (OMIM:616721, 1/2)
- SQOR (sulfide quinone oxidoreductase): sulfide quinone oxidoreductase deficiency (OMIM:619221, 2/2)
- SUCLG1 (succinate-CoA ligase GDP/ADP-forming subunit alpha): mitochondrial DNA depletion syndrome 9 (OMIM:245400)
- SV2A (synaptic vesicle glycoprotein 2A): developmental and epileptic encephalopathy 113 (OMIM:620772, 1/1)
- TEFM (transcription elongation factor, mitochondrial): combined oxidative phosphorylation deficiency 58 (OMIM:620451, 1/1)
- VARS2 (valyl-tRNA synthetase 2, mitochondrial): combined oxidative phosphorylation defect type 20 (OMIM:615917, 1/1)
